Organism: Danio rerio
Source: Gene Ontology annotations
Aspect: molecular function
Evidence codes: IEA electronic annotation

Genes annotated directly (1):
- ifng1r (interferon gamma related): enables, IEA

GO term: type II interferon receptor binding
Binding to a type II interferon receptor. Type II interferon is also known as interferon-gamma.
Identifier: GO:0005133
Synonyms: interferon-gamma receptor binding
Parent terms: is a cytokine receptor binding
